Organism: Homo sapiens
Source: ChEA3 tissue library, urinary
Content: genes co-expressed with the factor in samples of this tissue

Co-expressed genes (300):
GANC, TULP4, USP3, TAF1, TAOK1, PTEN, RP11-252A24.2, PDXDC2P, TTBK2, NFATC3, UHRF2P1, R3HDM2, ZNF154, CACNB2, AC002429.5, SEPTIN7P6, VDAC1P8, RRN3P3, AC006116.20, EPC1, CCDC32, TMEM260, AKAP13, FBXL13, ZNF518A,
CC2D2B, INO80D, DIP2C-AS1, DIS3L2, KIF27, POLR1HASP, RP3-449O17.1, UBE2L4, CSNK1G1, RP11-574E24.3, STX17, EIF4ENIF1, CCDC180, NUDT3, SMIM8, CREB1, PARGP1, RPL23AP58, SUGT1, BMS1P2, RP11-295P9.13, ZNF462, SPDYE1, SMG1P6, INSL6,
LRRC37BP1, GS1-114I9.3, SPDYE5, ROCK1, RP11-1023L17.1, ZC3H12B, ADAM20, TAS2R12P, RPL23AP11, SDHAP1, RPL7P52, DTWD1, MOSMO, GHRL, KCNIP2, TMF1, AF011889.5, RBM4B, HMGN2P35, EEF1DP7, FOXN3, ATP6AP1L, BAZ2B, RP11-381O7.3, DNAJB13,
RP11-574K11.31, LRP2BP, NBPF1, PPP2R2D, DCP1A, ZC3H6, NKAPP1, MGAM2, ADCY10P1, HEATR4, UBE2Q2P1, LINC00674, ZFP90, MLYCD, SUGT1P3, CSNK1A1P1, ADAM20P1, ZRANB1, BMS1P4, PRR13P2, RP13-33H18.1, HERC1, RPL13P6, TPTEP1, TPTE2P6,
RP11-419C5.2, NBPF12, PZP2P, RRN3P2, CEP164P1, AC007875.2, KIF28P, AC129778.2, SETMAR, TNRC6B, AC009120.3, RP3-370M22.8, RSU1P3, RP11-697N18.3, TSSK1B, MAPKBP1, CSPG4P13, UBE2L2, PRR4, KHDRBS2, TPTE2P5, RP4-777O23.3, ACYP2, FAM161B, ANOS2P,
CTD-2666L21.1, RP11-330M2.4, HAPSTR1, RP11-353N4.5, GUCY2C, ARMCX4, RBBP4P2, SYNE3, OR5BK1P, ENPP7P1, RAB28P5, RP11-848G14.2, HMGN2P38, TRIOBP, GPATCH2L, RAB40A, SIAH1, MEF2C, RP11-848P1.9, RP11-236F9.2, CSNK2A3, PFN1P4, RP11-43F13.1, ANTXRLP1, YTHDF3,
PRSS51, ZNF140, UBXN8, SPDYE15, OR5E1P, EIF4BP5, FLRT1, STRIP1, ATOSA, RP11-756A22.7, MATN1, LRRC37B, DET1, RP11-529H20.3, CROCCP3, CTTNBP2NL, TIAM2, IDSP1, MED28P7, PIK3R6, PFN1P8, RP11-885B4.2, RP5-1173I20.1, RP5-1021I20.4, RP11-643G16.4,
RP11-301M17.1, NUTM2B, OR52H2P, MRPL35P3, TANGO6, CTC-295J13.3, CTD-3105H18.18, OR2A1, RPS3AP34, ATF7, PKD1L3, SULT1A3, PABPC1P4, RP11-98L12.2, RP11-23J9.7, ZNF564, ZNF611, RBFOX1, TCF7L2, SRP54-AS1, HMGN2P28, GPR79P, ARSLP1, KIZ, RP11-504P24.3,
IFT38, RP11-497H16.7, AC092835.2, NCOR1, RP11-382B18.5, AL365273.1, CTB-20D2.1, RP11-231C14.6, KCNJ13, MISFA, RP11-274B21.13, AC007272.3, RP11-434D12.1, AC130709.1, AC016582.2, RP11-89K11.1, TRGV1, MRPS31P5, ADAP2, TRGV2, ZNF718, RP11-403I13.9, RP11-495P10.10, ZBTB32, CCDC150P1,
PPP1R2P1, PARP4P3, RP11-113D6.10, LGALS9DP, RP11-303G3.6, SIGLEC22P, BMS1P7, RP11-402G3.5, AC005154.7, RP11-15H20.8, RP1-283E3.4, FAM238A, RP11-123K3.4, RP11-407P15.1, LRRC77P, CTD-2313N18.7, CHRNB2, CD99P1, ZNF808, METTL21EP, OR51A10P, PLGLB1, ASXL3, CTD-2285G11.1, AC005779.2,
RP11-17M15.2, PFN1P3, RP11-795F19.5, ZNF586, CH17-472G23.2, OR7E13P, RPL23AP65, AC131097.4, VIPR2, NR2E3, RP11-402G3.3, SMIM35, MBL1P, RPL23AP34, RP11-1277A3.2, RP11-458D21.5, RP11-472I20.5, SPTLC1P1, RP11-508N22.9, DEFB109B, BMS1P21, RP11-157L3.6, RP11-15B24.5, RPL23AP51, FAM231D,
H3P4, RPS10P2, ZFP92, GS1-124K5.8, BMS1P12, BMS1P3, RRN3P1, XX-FW81066F1.2, RP5-937E21.8, BLID, AGAP5, RP11-506K19.1, PGBD4P3, ABHD16A, DEFB109D, CTC-250P20.2, RP11-369J21.13, TIMM23B, RNASE2, RP11-474N8.9, OR2C3, TRBV27, OR7E47P, RNASE3, SPECC1L-ADORA2A

Transcription factor: HMBOX1 (homeobox containing 1)
